# negative regulation of cAMP/PKA signal transduction

Organism: Rattus norvegicus
Source: Gene Ontology annotations
Aspect: biological process
Evidence codes: IBA biological aspect of ancestor; IDA direct assay; IEA electronic annotation; IMP mutant phenotype; ISO sequence orthology

Any process that stops, prevents or reduces the frequency, rate or extent of cAMP/PKA signal transduction.

Genes annotated directly (10):
- Nucb2 (nucleobindin 2): involved in, IDA PMID:22486620
- Oprl1 (opioid related nociceptin receptor 1): involved in, IMP PMID:16019191
- Npy2r (neuropeptide Y receptor Y2): involved in, IMP PMID:11408607
- Rab13 (RAB13, member RAS oncogene family): involved in, IMP PMID:23419316; ISO
- Pde11a (phosphodiesterase 11A): involved in, IDA PMID:11502204; IBA
- Pde3a (phosphodiesterase 3A): involved in, IMP PMID:9884079; IBA; IEA
- Pde3b (phosphodiesterase 3B): involved in, IMP PMID:9884079; IBA; IEA
- Prkar1b (protein kinase cAMP-dependent type I regulatory subunit beta): involved in, IEA; ISO
- Prkar2b (protein kinase cAMP-dependent type II regulatory subunit beta): involved in, IEA; ISO
- Lpar1 (lysophosphatidic acid receptor 1): involved in, IMP PMID:12139919

Genes annotated directly: involved in, IBA (15):
- Pde10a (phosphodiesterase 10A)
- Pde1b (phosphodiesterase 1B)
- Pde1c (phosphodiesterase 1C)
- Pde2a (phosphodiesterase 2A)
- Pde4a (phosphodiesterase 4A)
- Pde4b (phosphodiesterase 4B)
- Pde4c (phosphodiesterase 4C)
- Pde4d (phosphodiesterase 4D)
- Pde5a (phosphodiesterase 5A)
- Pde6a (phosphodiesterase 6A)
- Pde6b (phosphodiesterase 6B)
- Pde6c (phosphodiesterase 6C)
- Pde7a (phosphodiesterase 7A)
- Pde8b (phosphodiesterase 8B)
- Pde9a (phosphodiesterase 9A)

Genes annotated directly: involved in, ISO (5):
Prkar1a Rbm12 Stk25 Prkar2a Pkia

Identifier: GO:0141162
Synonyms: negative regulation of cAMP/PKA signaling
Parent terms: is a regulation of cAMP/PKA signal transduction; is a negative regulation of intracellular signal transduction
Regulates: negatively regulates cAMP/PKA signal transduction
